PKD1L1 (Homo sapiens): relations recorded in curated interaction databases

PKD1L1 interacts with ATF2 (BIND) [PMID 15546613]; BICD2 (BioGRID) [PMID 28718761]; CLK1 (BioGRID) [PMID 26167880]; DDX39A (BioGRID) [PMID 32393512]; DYNC1LI1 (BioGRID) [PMID 28718761]; E2F1 (BIND) [PMID 11799067]; E2F4 (BIND) [PMID 11799067, 15525513, 15782160]; FLI1 (BIND) [PMID 15735734]; GCM1 (BIND) [PMID 15864327]; JUN (BIND) [PMID 15546613]; KMT2A (BIND) [PMID 15960974]; POLR2A (BIND) [PMID 15899964]; RBL2 (BIND) [PMID 15525513]; SIM2 (BIND) [PMID 11782478]; SUZ12 (BIND) [PMID 15225548]; TAF1 (BIND) [PMID 15899964]; TEX101 (IntAct/BioGRID) [PMID 30097533].